# translational termination

Organism: Nakaseomyces glabratus CBS 138
Source: Gene Ontology annotations
Aspect: biological process
Evidence codes: IEA electronic annotation

The process resulting in the release of a polypeptide chain from the ribosome, usually in response to a termination codon (UAA, UAG, or UGA in the universal genetic code).

Genes annotated directly (2):
- CAGL0F05027g: acts upstream of or within, IEA
- CAGL0E02123g: acts upstream of or within, IEA

Further genes annotated to more specific terms (2):
- CAGL0L06754g
- SUP35 (translation termination factor GTPase eRF3)

Identifier: GO:0006415
Synonyms: translation termination; translational complex disassembly
Parent terms: is a protein-containing complex disassembly; part of translation
Child terms with annotated genes: cytoplasmic translational termination (2)
